Curated gene-disease associations, Comparative Toxicogenomics Database
Organism: Homo sapiens

Myotonic Disorders: SCN4A (OMIM 168300)
N-acetyl glutamate synthetase deficiency: NAGS (PMID 12594532, 12754705)
NADH cytochrome B5 reductase deficiency: CYB5R3 (OMIM 250800)
NAIL DISORDER, NONSYNDROMIC CONGENITAL, 1: FZD6 (OMIM 161050)
NAIL DISORDER, NONSYNDROMIC CONGENITAL, 3: PLCD1 (OMIM 151600)
NANOPHTHALMOS 4: TMEM98 (OMIM 615972)
NBIA2B: PLA2G6 (OMIM 610217)
NEMALINE MYOPATHY 10: LMOD3 (OMIM 616165)
NEMALINE MYOPATHY 8: KLHL40 (OMIM 615348)
NEMALINE MYOPATHY 9: KLHL41 (OMIM 615731)
NEONATAL NEPHROCUTANEOUS INFLAMMATORY SYNDROME: EGFR (OMIM 616069)
NEPHROLITHIASIS, CALCIUM OXALATE, 1: SLC26A1 (OMIM 167030)
NEPHROLITHIASIS, URIC ACID, SUSCEPTIBILITY TO: ZNF365 (OMIM 605990)
NEPHROLITHIASIS/OSTEOPOROSIS, HYPOPHOSPHATEMIC, 1: SLC34A1 (OMIM 612286)
NEPHROLITHIASIS/OSTEOPOROSIS, HYPOPHOSPHATEMIC, 2: NHERF1 (OMIM 612287)
NEPHRONOPHTHISIS 11: TMEM67 (OMIM 613550)
NEPHRONOPHTHISIS 12: TTC21B (OMIM 613820)
NEPHRONOPHTHISIS 14: ZNF423 (OMIM 614844)
NEPHRONOPHTHISIS 15: CEP164 (OMIM 614845)
NEPHRONOPHTHISIS 16: ANKS6 (OMIM 615382)
NEPHRONOPHTHISIS 18: CEP83 (OMIM 615862)
NEPHRONOPHTHISIS 19: DCDC2 (OMIM 616217)
NEPHRONOPHTHISIS 20: MAPKBP1 (OMIM 617271)
NEPHRONOPHTHISIS 9: NEK8 (OMIM 613824)
NEPHRONOPHTHISIS-LIKE NEPHROPATHY 1: XPNPEP3 (OMIM 613159)
NEPHROTIC SYNDROME, TYPE 10: EMP2 (OMIM 615861)
NEPHROTIC SYNDROME, TYPE 11: NUP107 (OMIM 616730)
NEPHROTIC SYNDROME, TYPE 12: NUP93 (OMIM 616892)
NEPHROTIC SYNDROME, TYPE 13: NUP205 (OMIM 616893)
NEPHROTIC SYNDROME, TYPE 3: PLCE1 (OMIM 610725)
NEPHROTIC SYNDROME, TYPE 4: WT1 (OMIM 256370)
NEPHROTIC SYNDROME, TYPE 5, WITH OR WITHOUT OCULAR ABNORMALITIES: LAMB2 (OMIM 614199)
NEPHROTIC SYNDROME, TYPE 6: PTPRO (OMIM 614196)
NEPHROTIC SYNDROME, TYPE 7: DGKE (OMIM 615008)
NEPHROTIC SYNDROME, TYPE 8: ARHGDIA (OMIM 615244)
NEPHROTIC SYNDROME, TYPE 9: COQ8B (OMIM 615573)
NESCAV SYNDROME: KIF1A (OMIM 614255)
NESTOR-GUILLERMO PROGERIA SYNDROME: BANF1 (OMIM 614008)
NEURODEGENERATION WITH ATAXIA, DYSTONIA, AND GAZE PALSY, CHILDHOOD-ONSET: SQSTM1 (OMIM 617145)
NEURODEGENERATION WITH BRAIN IRON ACCUMULATION 2A: PLA2G6 (OMIM 256600)
